GO term: proton-transporting V-type ATPase complex
Species: Mus musculus
Database: Gene Ontology annotations
Description: A proton-transporting two-sector ATPase complex that couples ATP hydrolysis to the transport of protons across a concentration gradient. The resulting transmembrane electrochemical potential of H+ is used to drive a variety of (i) secondary active transport systems via H+-dependent symporters and antiporters and (ii) channel-mediated transport systems. The complex comprises a membrane sector (V0) that carries out proton transport and a cytoplasmic compartment sector (V1) that catalyzes ATP hydrolysis. V-type ATPases are found in the membranes of organelles such as vacuoles, endosomes, and lysosomes, and in the plasma membrane.
Identifier: GO:0033176
Synonyms: hydrogen-translocating V-type ATPase complex
Parent terms: is a proton-transporting two-sector ATPase complex; is a cation-transporting ATPase complex; is a ATPase complex
Child terms with annotated genes: vacuolar proton-transporting V-type ATPase complex (29); proton-transporting V-type ATPase, V0 domain (12); proton-transporting V-type ATPase, V1 domain (13); plasma membrane proton-transporting V-type ATPase complex (2)
Aspect: cellular component
Evidence codes: IBA biological aspect of ancestor; IDA direct assay; IEA electronic annotation; ISO sequence orthology

Genes annotated directly (13):
- Atp6ap1 (ATPase, H+ transporting, lysosomal accessory protein 1): part of, IBA
- Atp6ap1l (ATPase, H+ transporting, lysosomal accessory protein 1-like): part of, IBA
- Atp6v0a2 (ATPase, H+ transporting, lysosomal V0 subunit A2): part of, IDA PMID:12963731
- Atp6v0b (ATPase, H+ transporting, lysosomal V0 subunit B): part of, IDA PMID:12963731
- Atp6v0c (ATPase, H+ transporting, lysosomal V0 subunit C): part of, IDA PMID:12963731
- Atp6v0d1 (ATPase, H+ transporting, lysosomal V0 subunit D1): part of, IDA PMID:12963731; IEA
- Atp6v0e (ATPase, H+ transporting, lysosomal V0 subunit E): part of, IDA PMID:12963731
- Atp6v1a (ATPase, H+ transporting, lysosomal V1 subunit A): part of, IDA PMID:12527205
- Atp6v1c1 (ATPase, H+ transporting, lysosomal V1 subunit C1): part of, IDA PMID:12527205
- Atp6v1d (ATPase, H+ transporting, lysosomal V1 subunit D): part of, IDA PMID:12527205; IBA; IEA; ISO
- Atp6v1f (ATPase, H+ transporting, lysosomal V1 subunit F): part of, IDA PMID:12527205
- Atp6v1g1 (ATPase, H+ transporting, lysosomal V1 subunit G1): part of, IDA PMID:12527205
- Atp6v1h (ATPase, H+ transporting, lysosomal V1 subunit H): part of, IDA PMID:12527205

Further genes annotated to more specific terms (17):
- Atp6v1c2 (ATPase, H+ transporting, lysosomal V1 subunit C2)
- Atp6v1b1 (ATPase, H+ transporting, lysosomal V1 subunit B1)
- Atp6v1e1 (ATPase, H+ transporting, lysosomal V1 subunit E1)
- Vma12 (vacuolar ATPase assembly factor VMA12)
- Atp6v0d2 (ATPase, H+ transporting, lysosomal V0 subunit D2)
- Atp6v1g2 (ATPase, H+ transporting, lysosomal V1 subunit G2)
- Atp6v1e2 (ATPase, H+ transporting, lysosomal V1 subunit E2)
- Atp6v1g3 (ATPase, H+ transporting, lysosomal V1 subunit G3)
- Atp6v0e2 (ATPase, H+ transporting, lysosomal V0 subunit E2)
- Spaar (small regulatory polypeptide of amino acid response)
- Atp6v0a1 (ATPase, H+ transporting, lysosomal V0 subunit A1)
- Tcirg1 (T cell, immune regulator 1, ATPase, H+ transporting, lysosomal V0 protein A3)
- Atp6v0a4 (ATPase, H+ transporting, lysosomal V0 subunit A4)
- Atp6ap2 (ATPase, H+ transporting, lysosomal accessory protein 2)
- Vma22 (vacuolar ATPase assembly factor VMA22)
- Rnasek (ribonuclease, RNase K)
- Atp6v1b2 (ATPase, H+ transporting, lysosomal V1 subunit B2)
